adenosine nucleotides degradation
Homo sapiens, HumanCyc, ConsensusPathDB

Genes (9):
NT5C1B, NT5C1A, NT5C2, NT5E, PNP, ADA, NT5C3A, XDH, RDH14
